Organism: Mus musculus
Source: Gene Ontology annotations
Aspect: molecular function
Evidence codes: IBA biological aspect of ancestor; IDA direct assay; IEA electronic annotation; IGI genetic interaction; ISO sequence orthology; ISS sequence or structural similarity

Genes annotated directly (15):
- Deptor (DEP domain containing MTOR-interacting protein): enables, ISS; ISO
- Nolc1 (nucleolar and coiled-body phosphoprotein 1): enables, ISO (has input Csnk2a1) PMID:24657168
- Camk2n2: enables, IEA
- Camk2n1: enables, IDA (has input Camk2a) PMID:17350603; IEA
- Prkrip1 (Prkr interacting protein 1 (IL11 inducible)): enables, IDA PMID:12679338; IBA
- Ankle2 (ankyrin repeat and LEM domain containing 2): enables, ISS; ISO
- Dnajc3 (DnaJ heat shock protein family (Hsp40) member C3): enables, IDA PMID:25329545; ISS PMID:8666242
- Itprip (inositol 1,4,5-triphosphate receptor interacting protein): enables, IDA (has input Dapk1) PMID:20053891; IBA
- Tsacc (TSSK6 activating co-chaperone): enables, ISO
- Cdkn1c: enables, ISO
- Gprc5b (G protein-coupled receptor, family C, group 5, member B): enables, IDA (occurs in membrane raft) PMID:23169819; IGI with Fyn (occurs in membrane raft) PMID:23169819
- Sh3bp5 (SH3-domain binding protein 5 (BTK-associated)): enables, IBA; IEA; ISO PMID:10339589
- Spry4 (sprouty RTK signaling antagonist 4): enables, ISS; IBA; IEA; ISO
- Dusp19 (dual specificity phosphatase 19): enables, IDA (has input Map3k5) PMID:11959862
- Cdkn1a: enables, IBA; ISO

Genes annotated directly: enables, IEA; ISO (8):
- Akt1s1 (AKT1 substrate 1)
- Cdkn1b
- Hexim1 (hexamethylene bis-acetamide inducible 1)
- Mbip (MAP3K12 binding inhibitory protein 1)
- Qars1 (glutaminyl-tRNA synthetase 1)
- Socs3 (suppressor of cytokine signaling 3)
- Trib1 (tribbles pseudokinase 1)
- Trib3 (tribbles pseudokinase 3)

Genes annotated directly: enables, ISS; IEA; ISO (7):
Dus2 Gskip Nck1 Npm1 Parva Smcr8 Ywhab

Genes annotated directly: enables, IBA (4):
- Pak1ip1 (PAK1 interacting protein 1)
- Spry1 (sprouty RTK signaling antagonist 1)
- Spry2 (sprouty RTK signaling antagonist 2)
- Spry3 (sprouty RTK signaling antagonist 3)

Further genes annotated to more specific terms (53):
Cit, Cdkn2d, Pkia, Ibtk, Pkib, Cdkn2a, Akt1, Inka1, Inka2, Prex1, Prkar2b, Spred2, Rack1, Atad3a, Hyal2, Ppef2, Cib1, Prkar1b, Gstp1, Dusp3, Tesk1, Prkag2, Wnk1, Ahsg, Lrp6,
Pja2, Rab13, Kat2b, Hspa5, Prkar2a, Pkig, Ptprb, Prkch, Ankrd42, Hspb1, Ppp5c, Prex2, Cdkn2b, Hexim2, Dusp22, Casp3, Smo, Rasip1, Prkar1a, Rptor, Ptprc, Cdkn2c, Macroh2a1, Htra2, Cep43,
Inca1, Cav1, Spred1

GO term: protein kinase inhibitor activity
Binds to and stops, prevents or reduces the activity of a protein kinase.
Identifier: GO:0004860
Parent terms: is a kinase inhibitor activity; is a protein kinase regulator activity
Child terms with annotated genes: protein serine/threonine kinase inhibitor activity (54); protein tyrosine kinase inhibitor activity (11)
